response to hydrogen peroxide
Macaca mulatta, Gene Ontology annotations

Any process that results in a change in state or activity of a cell or an organism (in terms of movement, secretion, enzyme production, gene expression, etc.) as a result of a hydrogen peroxide (H2O2) stimulus.

Identifier: GO:0042542
Parent terms: is a response to reactive oxygen species
Child terms with annotated genes: detoxification of hydrogen peroxide (2); cellular response to hydrogen peroxide (28)
Aspect: biological process
Evidence codes: IBA biological aspect of ancestor; IEA electronic annotation; ISS sequence or structural similarity

Genes annotated directly (3):
- CAT (catalase): involved in, IBA
- GPX1 (glutathione peroxidase 1): involved in, IBA; IEA
- SOD1 (superoxide dismutase 1): involved in, ISS

Genes annotated directly: involved in, IEA (4):
PRKAA1, PRDX3, SIRT1, ADAM9

Further genes annotated to more specific terms (26):
ABL1, ANKZF1, CYP1B1, ECT2, EDN1, FABP1, FXN, HDAC6, IL6, MAP3K5, MAPK13, MAPK7, NET1, NFE2L2, PARK7, PLEKHA1, PPEF2, PPIF, PRKCD, RELA, RIPK1, RPS3, SETX, TNFAIP3, TRPA1,
TRPM2
